# Conventional CD4+ T cell, Brain, Glioblastoma

Organism: Homo sapiens
Source: CellMarker 2.0
Tissue: Brain
Condition: Glioblastoma

Marker genes (2):
- CD3: experiment (PMID 32764562)
- CD4 (CD4 molecule): experiment (PMID 32764562)

Papers: Immune phenotyping of diverse syngeneic murine brain tumors identifies immunologically distinct types. Nature communications 2020 (PMID 32764562)
